Organism: Homo sapiens
Source: Enrichr library PFOCR Pathways 2023
Set type: genes read from a pathway figure of a published paper
Resource: https://pfocr.wikipathways.org/

Genes (10):
- AIM2 (absent in melanoma 2)
- FADD (Fas associated via death domain)
- GSDMD (gasdermin D)
- GSDME (gasdermin E)
- NAIP (NLR family apoptosis inhibitory protein)
- NAIP2
- NLRC4 (NLR family CARD domain containing 4)
- NLRP1 (NLR family pyrin domain containing 1)
- NLRP1B
- NLRP3 (NLR family pyrin domain containing 3)

Gene list: PMC6733901 F2
Study: PMC6733901
